Organism: Homo sapiens
Source: miEAA, GO Annotations indirect mature

microRNAs (11):
hsa-miR-1229-3p, hsa-miR-4643, hsa-miR-942-5p, hsa-miR-877-5p, hsa-miR-4659b-3p, hsa-miR-6875-3p, hsa-miR-1304-3p, hsa-miR-466, hsa-miR-627-3p, hsa-miR-4659a-3p, hsa-miR-4789-3p

microRNA set: L-serine-phosphatidylcholine phosphatidyltransferase activity (GO:0106258)
